MFHAS1
Homo sapiens, miEAA, NPInter mature

microRNAs (62):
hsa-miR-100-3p, hsa-miR-1183, hsa-miR-1225-3p, hsa-miR-125b-5p, hsa-miR-1264, hsa-miR-1271-5p, hsa-miR-135a-5p, hsa-miR-135b-3p, hsa-miR-142-3p, hsa-miR-186-3p, hsa-miR-199a-3p, hsa-miR-199b-3p, hsa-miR-19a-3p, hsa-miR-19b-1-5p, hsa-miR-19b-2-5p, hsa-miR-200c-3p, hsa-miR-223-3p, hsa-miR-25-3p, hsa-miR-29a-3p, hsa-miR-3065-3p, hsa-miR-3130-3p, hsa-miR-3133, hsa-miR-3148, hsa-miR-3163, hsa-miR-3171,
hsa-miR-32-3p, hsa-miR-340-3p, hsa-miR-345-5p, hsa-miR-34a-3p, hsa-miR-363-3p, hsa-miR-367-3p, hsa-miR-4277, hsa-miR-4282, hsa-miR-4302, hsa-miR-4311, hsa-miR-4323, hsa-miR-495-3p, hsa-miR-513a-3p, hsa-miR-548a-3p, hsa-miR-548d-3p, hsa-miR-548e-3p, hsa-miR-548f-3p, hsa-miR-548g-3p, hsa-miR-548m, hsa-miR-548n, hsa-miR-548t-5p, hsa-miR-548u, hsa-miR-548x-3p, hsa-miR-550a-3p, hsa-miR-568,
hsa-miR-570-3p, hsa-miR-580-3p, hsa-miR-590-3p, hsa-miR-7-1-3p, hsa-miR-7-2-3p, hsa-miR-877-3p, hsa-miR-890, hsa-miR-922, hsa-miR-924, hsa-miR-92a-1-5p, hsa-miR-92b-3p, hsa-miR-96-3p
